Organism: Homo sapiens
Source: Harmonizome dataset GO Biological Process Annotations 2025
Set type: biological process
Association: gene-biological process associations from curated gene annotations
Measurement: association by literature curation

Genes (47):
- MED18 (mediator complex subunit 18)
- CDK12 (cyclin dependent kinase 12)
- CDK13 (cyclin dependent kinase 13)
- MED22 (mediator complex subunit 22)
- MED11 (mediator complex subunit 11)
- MED29 (mediator complex subunit 29)
- PWWP2B (PWWP domain containing 2B)
- MBD4 (methyl-CpG binding domain 4, DNA glycosylase)
- MED17 (mediator complex subunit 17)
- SUPT6H (SPT6 homolog, histone chaperone and transcription elongation factor)
- TCERG1 (transcription elongation regulator 1)
- MED21 (mediator complex subunit 21)
- MED14 (mediator complex subunit 14)
- MED20 (mediator complex subunit 20)
- NCBP2 (nuclear cap binding protein subunit 2)
- ELL3 (elongation factor for RNA polymerase II 3)
- MED15 (mediator complex subunit 15)
- MED10 (mediator complex subunit 10)
- ZMYND8 (zinc finger MYND-type containing 8)
- ELL (elongation factor for RNA polymerase II)
- MED4 (mediator complex subunit 4)
- CDK9 (cyclin dependent kinase 9)
- MED7 (mediator complex subunit 7)
- MED25 (mediator complex subunit 25)
- LEO1 (LEO1 component of Paf1/RNA polymerase II complex)
- MED6 (mediator complex subunit 6)
- PWWP2A (PWWP domain containing 2A)
- MED24 (mediator complex subunit 24)
- CCNT1 (cyclin T1)
- MED28 (mediator complex subunit 28)
- MED16 (mediator complex subunit 16)
- BRD4 (bromodomain containing 4)
- CCNT2 (cyclin T2)
- MED8 (mediator complex subunit 8)
- EAPP (E2F associated phosphoprotein)
- LDB2 (LIM domain binding 2)
- MED9 (mediator complex subunit 9)
- MED26 (mediator complex subunit 26)
- MED30 (mediator complex subunit 30)
- MED19 (mediator complex subunit 19)
- MED27 (mediator complex subunit 27)
- CCNK (cyclin K)
- MED23 (mediator complex subunit 23)
- ELL2 (elongation factor for RNA polymerase II 2)
- NCBP1 (nuclear cap binding protein subunit 1)
- MED31 (mediator complex subunit 31)
- CDC73 (cell division cycle 73)

Set: positive regulation of transcription elongation by RNA polymerase II
Link: http://amigo.geneontology.org/amigo/term/GO:0032968
